Organism: Mus musculus
Source: miEAA, GO Annotations indirect mature

microRNAs (7):
mmu-miR-466l-5p mmu-miR-466d-5p mmu-miR-466k mmu-miR-3078-5p mmu-let-7b-5p mmu-miR-466i-5p mmu-miR-742-3p

microRNA set: ion channel regulator activity involved in G protein-coupled receptor signaling pathway (GO:0099107)
